platelet-type bleeding disorder 18
Homo sapiens, Rat Genome Database disease ontology annotations

A blood platelet disease characterized by autosomal recessive inheritance of mucocutaneous bleeding, prolonged and severe epistaxis, hematomas and bleeding after tooth extraction that has material basis in homozygous mutation in the RASGRP2 gene on chromosome 11q13.

Identifier: DOID:0111051
Synonyms: BDPLT18; bleeding disorder due to calcium- and DAG-regulated guanine exchange factor-1 deficiency; bleeding disorder due to CalDAG-GEFI deficiency; RASGRP2-related condition
Parent terms: is a autosomal recessive disease; is a blood platelet disease; is a Inherited Blood Coagulation Disease; is a Hemorrhage
Evidence codes: IAGP association of genotype and phenotype

Genes annotated directly (1):
- RASGRP2 (RAS guanyl releasing protein 2): IAGP from ClinVar; IAGP from OMIM; IAGP from ClinVar PMID:25741868; 2 more
